Relations of Homo sapiens VPS18 in MSigDB transcription factor motif sets, through Pathway Commons

VPS18 has its expression controlled by ELK1; GATA1; LMO2; MEIS1; REPIN1; SP1; SREBF1.